# BSG

Organism: Homo sapiens
Source: miEAA, miRTarBase mature

microRNAs (23):
hsa-miR-328-3p hsa-miR-6717-5p hsa-miR-516b-5p hsa-miR-152-5p hsa-miR-6789-3p hsa-miR-4782-5p hsa-miR-1289 hsa-miR-16-5p hsa-miR-4294 hsa-miR-22-3p hsa-miR-4449 hsa-miR-5706 hsa-miR-361-5p hsa-miR-1299 hsa-miR-15b-5p hsa-miR-195-5p hsa-miR-492 hsa-miR-22-5p hsa-miR-15a-5p hsa-miR-92a-3p hsa-miR-4309 hsa-miR-652-3p hsa-miR-3198
